GO term: regulation of viral process
Species: Gallus gallus
Database: Gene Ontology annotations
Description: Any process that modulates the rate or extent of the viral life cycle, the set of processes by which a virus reproduces and spreads among hosts.
Identifier: GO:0050792
Parent terms: is a regulation of biological process
Regulates: regulates viral process
Child terms with annotated genes: regulation by virus of viral protein levels in host cell (5); regulation of viral transcription (5); positive regulation of viral process (34); negative regulation of viral process (20); regulation of viral budding via host ESCRT complex (2); regulation of viral life cycle (45)
Aspect: biological process
Evidence codes: IGI genetic interaction

Genes annotated directly (1):
- PCK2 (phosphoenolpyruvate carboxykinase 2, mitochondrial): involved in, IGI with GenBank:AF243438 PMID:9800330

Further genes annotated to more specific terms (55):
A0A8V0ZER3, ACP2, ADAR, ADARB1, AICDA, AXL, BCL2, CH25H, CNOT7, DDB1, EIF2AK2, FKBP6, FMR1, FURIN, HACD3, HEXIM1, HS3ST5, IFIH1, IFNL3A, INPP5K, KPNA2, LARP1, LARP7, MDFIC, N4BP1,
NOTCH1, NR5A2, OASL, P4HB, PDE12, PLSCR1, PPID, PPIE, PPIH, PROX1, PTX3, RAB7A, RAD23A, RNASEL, RSAD2, RSF1, SMPD1, SPINK5, SRPK1, SRPK2, STAT1, STAU1, STOM, TARBP2, TBC1D20,
TMEM250, TOP2B, VAPB, VPS37B, VPS4A
